Thrombotic thrombocytopenic purpura
Homo sapiens, Enrichr library Jensen DISEASES

Set type: genes associated with a disease
Resource: http://diseases.jensenlab.org/

Genes (13):
- VWF (von Willebrand factor)
- TSR1 (TSR1 ribosome maturation factor)
- ST8SIA2 (ST8 alpha-N-acetyl-neuraminide alpha-2,8-sialyltransferase 2)
- HP (haptoglobin)
- THBD (thrombomodulin)
- CFH (complement factor H)
- ADAMTS13 (ADAM metallopeptidase with thrombospondin type 1 motif 13)
- HADHA (hydroxyacyl-CoA dehydrogenase trifunctional multienzyme complex subunit alpha)
- F3 (coagulation factor III, tissue factor)
- CFI (complement factor I)
- THBS1 (thrombospondin 1)
- CD46 (CD46 molecule)
- PHEX (phosphate regulating endopeptidase X-linked)
